# RAF1

Organism: Homo sapiens
Source: Harmonizome dataset Kinase Library Serine Threonine Kinome Atlas
Set type: kinase
Association: substrate-kinase associations from high-thorughput phosphoproteomics data
Measurement: protein phosphorylation by PSPA

Raf-1 proto-oncogene, serine/threonine kinase. This gene is the cellular homolog of viral raf gene (v-raf). The encoded protein is a MAP kinase kinase kinase (MAP3K), which functions downstream of the Ras family of membrane associated GTPases to which it binds directly. Once activated, the cellular RAF1 protein can phosphorylate to activate the dual specificity protein kinases MEK1 and MEK2, which in turn phosphorylate to activate the serine/threonine specific protein kinases, ERK1 and ERK2. Activated ERKs are pleiotropic effectors of cell physiology and play an important role in the control of gene expression involved in the cell division cycle, apoptosis, cell differentiation and cell migration. Mutations in this gene are associated with Noonan syndrome 5 and LEOPARD syndrome 2. [provided by RefSeq, Jul 2008] (NCBI Entrez Gene Database, 5894)

Genes (100):
UBE2O, CASP3, AKT2, KIAA1671, EPS8L1, SACK1H, AKAP13, BAHD1, SMARCAD1, CADPS, RALGPS2, PDZD2, SCAPER, ARHGAP39, TBC1D8B, CEP97, C9orf152, WDR59, SLCO4C1, HAUS6, ARHGEF18, CYLD, DOCK6, ARHGAP31, RC3H2,
BRCC3, BMPR2, KIFAP3, STRN4, SHROOM2, BLM, MCUB, TRPC1, PRRC2A, GRAMD2B, HPS5, CDC42BPG, RESF1, C2CD3, SNX29, AGL, KCNAB1, KCNAB2, FAM171A2, PLEKHA6, MYH15, SLC9A3, RASAL3, XRN2, SPTAN1,
ITGA4, ALMS1, TBXA2R, BCLAF3, PEBP1, SLAIN2, RPL3, KIF7, CNOT12, CXCR5, DSN1, NUP153, AEBP2, KIAA1217, CADPS2, SRBD1, OBSCN, SORBS2, ADGRL2, NSD2, NHSL3, CEP128, FRYL, DOCK7, SYNE2,
UBL7, BOD1L1, RBM15B, GIT2, MAP3K8, ANK2, CENPF, ARHGEF26, ETV1, ETV5, ZFP36L2, DMWD, PXN, PPP1R12A, SV2B, GAB2, GAB3, ARHGAP23, C14orf93, CBFA2T2, HECW2, PUM1, LIMK2, REEP3, ENTREP1
